impaired blood-brain barrier function
Mus musculus, Mouse Genome Informatics, Mammalian Phenotype annotations of single-gene genotypes

reduced ability of the group of barriers and transport systems in the brain capillary endothelium to control the entry of substances into the brain extracellular space from the blood

Identifier: MP:0031384
Synonyms: impaired BBB function; increased BBB leakage; increased BBB permeability; increased blood-brain barrier leakage; increased blood-brain barrier permeability; leaky blood-brain barrier
Parent terms: is a abnormal blood-brain barrier function

Genes whose perturbation gives this phenotype (13):
- Abcb1a (ATP-binding cassette, sub-family B member 1A): Abcb1a<tm1Bor>/Abcb1a<tm1Bor> PMID:7910522
- Adgra2 (adhesion G protein-coupled receptor A2): Adgra2<tm1.2Bstc>/Adgra2<tm1.2Bstc> PMID:21421844
- Agt (angiotensinogen): Agt<tm1Afu>/Agt<tm1Afu> PMID:10617578
- Apoe (apolipoprotein E): Apoe<tm1Unc>/Apoe<tm1Unc> PMID:11312553
- Clcn2 (chloride channel, voltage-sensitive 2): Clcn2<tm1Tjj>/Clcn2<tm1Tjj> PMID:17567819
- Cldn5 (claudin 5): Cldn5<tm1Sts>/Cldn5<tm1Sts> PMID:12743111
- Hrh3 (histamine receptor H3): Hrh3<tm1Twl>/Hrh3<tm1Twl> PMID:17548817
- Mfsd2a (MFSD2 lysolipid transporter A, lysophospholipid): Mfsd2a<tm1Lex>/Mfsd2a<tm1Lex> PMID:24828040
- Pdgfb (platelet derived growth factor subunit B): Pdgfb<tm3.1Cbet>/Pdgfb<tm3.1Cbet> PMID:20944627
- Ramp2 (receptor (calcitonin) activity modifying protein 2): Ramp2<tm1.1Tash>/Ramp2<+> PMID:18097473
- Tnfrsf19 (tumor necrosis factor receptor superfamily, member 19): Tnfrsf19<Gt(OST294987)Lex>/Tnfrsf19<Gt(OST294987)Lex> PMID:22340501
- Tnfrsf21 (tumor necrosis factor receptor superfamily, member 21): Tnfrsf21<tm1Vmd>/Tnfrsf21<tm1Vmd> PMID:22340501
- Vwf (Von Willebrand factor): Vwf<tm1Wgr>/Vwf<tm1Wgr> PMID:18688020
